Organism: Rattus norvegicus
Source: Gene Ontology annotations
Aspect: cellular component
Evidence codes: IDA direct assay; IEA electronic annotation; ISO sequence orthology

Genes annotated directly (5):
- Bag2 (BAG cochaperone 2): located in, ISO
- Clip2 (CAP-GLY domain containing linker protein 2): located in, IDA PMID:9427243
- Drd4 (dopamine receptor D4): located in, IDA PMID:11902112
- Map1a (microtubule-associated protein 1A): located in, ISO
- Zfp804a (zinc finger protein 804A): located in, IEA; ISO

GO term: dendritic microtubule
Any microtubule in a dendrite, a neuron projection.
Identifier: GO:1901588
Synonyms: microtubule of dendrite; microtubulus of dendrite
Parent terms: is a microtubule; part of dendrite
